GO term: nucleolus (part 1 of 2)
Species: Mus musculus
Database: Gene Ontology annotations
Description: A small, dense body one or more of which are present in the nucleus of eukaryotic cells. It is rich in RNA and protein, is not bounded by a limiting membrane, and is not seen during mitosis. Its prime function is the transcription of the nucleolar DNA into 45S ribosomal-precursor RNA, the processing of this RNA into 5.8S, 18S, and 28S components of ribosomal RNA, and the association of these components with 5S RNA and proteins synthesized outside the nucleolus. This association results in the formation of ribonucleoprotein precursors; these pass into the cytoplasm and mature into the 40S and 60S subunits of the ribosome.
Identifier: GO:0005730
Parent terms: is a intracellular membraneless organelle; part of nuclear lumen
Child terms with annotated genes: RNA polymerase I transcription regulator complex (5); fibrillar center (182); dense fibrillar component (7); granular component (9); nucleolar ribonuclease P complex (10); RNA polymerase I complex (13); nucleolar chromatin (1); box H/ACA snoRNP complex (5); small-subunit processome (73); Pwp2p-containing subcomplex of 90S preribosome (4); t-UTP complex (2); UTP-C complex (2); Mpp10 complex (3); eNoSc complex (3); PeBoW complex (3); nucleolar exosome (RNase complex) (10); B-WICH complex (8)
Aspect: cellular component
Evidence codes: EXP inferred from experiment; IBA biological aspect of ancestor; IDA direct assay; IEA electronic annotation; IMP mutant phenotype; ISA sequence alignment; ISO sequence orthology; ISS sequence or structural similarity; NAS non-traceable author statement; TAS traceable author statement

Genes annotated directly (155):
- 1700013H16Rik: located in, IDA (part of spermatocyte) PMID:21451147
- 2200002D01Rik (RIKEN cDNA 2200002D01 gene): located in, IDA PMID:12604353
- Aatf: located in, IDA PMID:11071758; IEA; ISO
- Abt1: is active in, IBA | located in, IEA
- Acin1: located in, IDA PMID:10716735
- Adar: is active in, IBA; IEA; ISO | located in, IDA (part of fibroblast) PMID:14613934; IDA PMID:12954622; IEA; ISO
- Adarb1: is active in, IBA; ISO | located in, ISS; IEA; ISO
- Akap8: located in, IEA; ISO | part of, IEA
- Anp32b: colocalizes with, ISO
- Aopep: is active in, IBA | located in, IDA PMID:17803194; IEA
- Baz1b: located in, NAS PMID:23555303
- Baz2a (bromodomain adjacent to zinc finger domain, 2A): located in, IDA PMID:11532953; IDA PMID:16085498; IDA PMID:16678107; NAS PMID:16678107; 3 more
- Bnc1: located in, IDA PMID:11152639
- Bop1: located in, IDA PMID:17353269; IEA; ISO
- Btd: located in, IDA (part of neuron; part of cochlear ganglion) PMID:16107307
- Bysl: is active in, IBA | located in, IDA PMID:17055491; IDA (part of 4-8 cell stage embryo) PMID:17242206; IDA (part of compacted morula) PMID:17242206; IEA; 1 more
- Cask: located in, ISO | part of, IEA
- Casp2: located in, NAS PMID:28432080
- Cbx5: located in, IDA PMID:10318760; IEA; ISO
- Cdk8: located in, IEA; ISO PMID:22869755
- Cdkn1a (cyclin dependent kinase inhibitor 1A): located in, IEA; ISO PMID:22869755
- Cdkn2a: located in, IDA PMID:11718560; IDA (part of fibroblast) PMID:15485902; IDA PMID:15567177; IDA PMID:15989966; 4 more
- Cebpa: located in, IEA; ISO; ISS
- Ciapin1: located in, IDA PMID:16957168; IEA; ISO
- Cradd: located in, NAS PMID:28432080
- Ctsl: located in, IDA PMID:20338168
- Cul2: located in, IDA PMID:16129783
- Dcaf13: is active in, ISO | located in, IDA PMID:30111536; IDA PMID:30283081; IEA; ISO
- Ddb1: is active in, IEA; ISO
- Ddx21: is active in, IBA | located in, NAS PMID:23555303; ISS; IEA; ISO; 1 more
- Ddx56: is active in, IBA | located in, IDA PMID:2506639; IEA; ISO
- Dedd: is active in, IBA | located in, IDA PMID:9774341; IEA
- Dek: located in, NAS PMID:23555303
- Dhx33: is active in, EXP PMID:29864424; IBA | located in, IDA PMID:21930779; IEA; ISO
- Dhx9: is active in, IBA | located in, IDA PMID:14729462; IEA; ISO
- Dkc1 (dyskeratosis congenita 1, dyskerin): located in, IDA PMID:23726835; IEA
- Dnajc2: located in, ISO | part of, IEA
- Eif3l: located in, IDA PMID:11592397
- Ercc6: located in, NAS PMID:23555303; ISO; IEA
- Eri1: is active in, IBA | located in, IDA PMID:18438418; ISS; IEA; ISO
- Exosc1: located in, ISO; ISS; IEA
- Exosc10: is active in, IBA | located in, TAS PMID:10708524; ISS; IEA; ISO
- Exosc9: located in, TAS PMID:10708524; ISS; IEA; ISO
- Fbl: located in, IDA PMID:11092755; IDA PMID:11237729; IDA PMID:12714744; IDA (part of fibroblast) PMID:14612397; 10 more
- Fbll1: is active in, ISS; IEA; ISO | located in, IEA; ISO
- Fbxw7: located in, IDA PMID:18625840; ISO
- Fgf22: located in, IDA PMID:12837279
- Frg1: is active in, IBA | located in, IEA
- Ggn: located in, IDA PMID:12574169; IEA
- Gnl3: is active in, IBA | located in, IDA PMID:12464630; IDA PMID:17158916; ISS; IEA; 1 more
- H1f2: is active in, ISS; IEA; ISO | located in, IEA; ISO
- Hand1: located in, IDA PMID:17891141; IEA
- Ifi204: is active in, IBA | located in, IDA PMID:12513910; IEA; ISO; ISO PMID:14654789
- Ilf2: located in, IDA PMID:11804788; ISS; IEA; ISO
- Imp4: is active in, IBA | located in, ISO; ISS; IEA
- Itpr1: located in, IDA PMID:16014380
- Itpr3: located in, IDA PMID:16014380
- Jmjd6: located in, IDA PMID:21060799; ISS; IEA; ISO
- Liat1: is active in, IDA PMID:33443146; IBA | located in, IEA
- Lin28a: located in, IDA PMID:17473174; IEA; ISO
- Llph: is active in, IBA | located in, IDA PMID:26961175; IEA; ISO
- Lyar: is active in, IBA | located in, IDA (part of epiblast cell) PMID:8491376; ISS; IEA; ISO
- Mdfic: is active in, IBA | located in, IDA PMID:17891141; ISO
- Mdm2: is active in, IBA | located in, IDA PMID:11718560; IDA PMID:15195100; IDA PMID:16129783; IEA; 1 more
- Midn: located in, IDA PMID:10974535
- Mki67: located in, IDA PMID:12355204; IDA (part of early embryonic cell (metazoa); part of 2-cell stage embryo) PMID:15237214; IDA (part of early embryonic cell (metazoa); part of 4-8 cell stage embryo) PMID:15237214; IEA; 1 more
- Mro: located in, IDA PMID:12889070; IEA
- Mtdh: located in, IDA PMID:14980505; IDA PMID:19433866; IEA
- Mybbp1a: is active in, IBA | located in, IDA PMID:12941609; IDA PMID:19129230; NAS PMID:23555303; IEA; 1 more
- Myg1: is active in, IEA; ISO | located in, IEA
- Myo1c: located in, NAS PMID:23555303; IEA
- N4bp1: located in, IDA PMID:20233849; IEA
- Nifk: is active in, IBA | located in, IEA; ISO; ISO PMID:11342549
- Nle1 (notchless homolog 1): is active in, IBA | located in, IDA PMID:24081661; IEA; ISO
- Nlrp5: located in, IDA PMID:14670992; IEA
- Nob1: located in, ISA PMID:12588997
- Noc3l: is active in, IBA | located in, IDA PMID:15564382; IEA; ISO
- Nol12: is active in, IBA | located in, IDA PMID:16430885; IEA; ISO PMID:16430885
- Nol3: located in, ISS; ISO
- Nol6: located in, IDA PMID:11895476; IEA; ISO
- Nolc1: is active in, IBA | located in, IDA PMID:11470819; IEA; ISO
- Nop53: is active in, IBA | located in, IDA PMID:21804542; IEA; ISO
- Npm1: is active in, IBA | located in, IDA PMID:10716735; IDA PMID:12374805; IDA (part of fibroblast) PMID:15485902; IDA PMID:15596447; 17 more
- Npm3: is active in, IBA | located in, IDA PMID:15596447; IEA; ISO
- Nucleolin: located in, IDA PMID:14729462; IDA PMID:15364958; IDA PMID:17971306; IDA (part of 2-cell stage embryo) PMID:2100262; 5 more
- Nufip1: located in, IEA; ISO; ISS PMID:10556305
- Nusap1: is active in, IBA | located in, IDA PMID:12963707; IEA
- Nvl: colocalizes with, ISS; ISO | located in, IEA; ISO
- Oxr1: located in, IDA PMID:11237729; IEA
- Pak1ip1: is active in, IBA | located in, IDA PMID:23935987; IEA; ISO
- Parp1: is active in, IBA | located in, IDA PMID:15615785; IEA; ISO
- Parp2: is active in, IBA | located in, IDA (part of fibroblast) PMID:15615785; ISO; IEA
- Pes1: located in, IDA PMID:12237316; IDA PMID:15225545; IEA; ISO; 1 more
- Pidd1: located in, NAS PMID:28432080
- Pinx1: is active in, IBA | located in, IEA; ISO; ISO PMID:11701125
- Plcz1: located in, IDA PMID:18322275
- Plk4 (polo like kinase 4): located in, IDA PMID:17891141; IEA
- Plk5: located in, IDA PMID:20100802; IEA
- Plscr1: located in, ISS; ISO
- Pola1: located in, ISS; ISO
- Polr1b: located in, IDA PMID:11592397; IEA
- Polr1e: located in, IDA PMID:11592397; IDA PMID:8641287; IEA
- Polr1g: located in, IDA PMID:15226435; IEA
- Pou5f1: located in, IDA (part of oocyte) PMID:19480014
- Prkrip1: is active in, IBA | located in, IDA PMID:12679338; IEA
- Pus1: located in, IDA PMID:15327771
- Rasl11a: located in, IDA PMID:20168301; IEA
- Rbm10: is active in, ISO
- Rbm19: is active in, IBA | located in, IDA (part of crypt of lieberkuhn) PMID:16027046; IDA PMID:16027046; IEA; ISO
- Rbm4: located in, IDA PMID:19801630; IEA; ISO
- Rcl1: located in, IDA PMID:10790377; IEA
- Rev3l: located in, IDA PMID:16129783
- Riox1 (ribosomal oxygenase 1): is active in, IBA | located in, IDA PMID:14742713; IEA; ISO
- Riox2: is active in, IBA | located in, IEA; ISO; ISO PMID:12091391
- Rmp64: located in, IDA PMID:26178919; IEA; ISO
- Rpl11: located in, IDA PMID:15195100; IDA PMID:21804542; IEA; ISO
- Rpl12: located in, IDA PMID:11809816
- Rpl23: located in, IDA PMID:11809816; IEA; ISO
- Rpl6: located in, ISO PMID:11707324
- Rpl7a: located in, ISO | part of, IEA
- Rpl7l1 (ribosomal protein L7-like 1): located in, IDA PMID:23211737
- Rps19: located in, ISO; ISS; IEA
- Rps19bp1: is active in, IBA | located in, IDA PMID:16289379; IEA; ISO
- Rrn3: located in, IEA; ISO | part of, IEA
- Rrs1: is active in, IBA | located in, IDA PMID:19433866; IEA; ISO
- Rsl1d1: is active in, IBA | located in, IDA PMID:17158916; IEA; ISO
- Rtf1: located in, IDA PMID:9701556
- S100a16: located in, IEA; ISO; ISO PMID:17030513
- Senp3 (SUMO/sentrin specific peptidase 3): located in, IDA PMID:11029585; IEA; ISO
- Sf3b1: located in, NAS PMID:23555303
- Smarca5: located in, NAS PMID:16678107; NAS PMID:23555303
- Smug1: located in, IEA; ISO; ISS PMID:12718543
- Snord21: located in, IDA PMID:7937132; IEA
- Snord87: located in, IEA; ISO PMID:12119114
- Sprn: located in, IDA PMID:23360978
- Surf6: is active in, IBA | located in, IDA (part of oocyte) PMID:16855206; IEA; ISO
- Taf1: colocalizes with, ISO
- Tcof1: is active in, IBA | located in, ISO; IEA
- Top2a: located in, IDA PMID:11835579; IEA; ISO
- Traip: located in, ISS; IEA; ISO | part of, IEA
- Trmt1l: is active in, ISS; ISO | located in, IEA
- Tsr1: is active in, IBA | located in, ISS; IEA
- Ttf1: is active in, IBA | located in, IDA PMID:20513429; IEA
- Ubtf: located in, IDA PMID:11555636; IDA PMID:12878164; IDA PMID:14729462; IDA PMID:15989966; 6 more
- Utp15: is active in, IBA | located in, IEA; ISS; ISO
- Utp25: located in, IEA; ISS; ISO
- Vhl: located in, IDA PMID:16129783
- Wdr43: is active in, IBA | located in, IDA PMID:31128943; ISS; IEA; ISO
- Wdr55: located in, IMP PMID:18769712; IEA; ISO
- Wdr74: colocalizes with, ISS; ISO | is active in, IBA | located in, IEA; ISO
- Wrn: located in, ISO; ISS; ISO PMID:11420665
- Zbed6: located in, IDA PMID:20016685; IEA
- Zcchc17: located in, IDA PMID:12202495; IEA
- Zfp346 (zinc finger protein 346): located in, IDA PMID:10488071; IDA PMID:11555636; IEA; ISO
- Zrsr2: located in, IDA PMID:11555636

Genes annotated directly: located in, ISO (276):
1700009N14Rik, 2210016L21Rik, Abcb8, Abcc4, Abhd14b, Abtb1, Acadvl, Acsl5, Agpat5, Anapc11, Arfip2, Arl14ep, Atf6b, Atp8b2, Atxn3, BC004004, Bckdhb, Bcl6, Blm, Bnip2, Brf2, C2cd4a, Capg, Casp6, Cby1,
Cd180, Cdk5rap3, Cdkn2b, Cemip2, Cenph, Cenpp, Cerkl, Chrm2, Chrna3, Cipc, Ckap2, Ckap5, Cmas, Cmpk1, Cog7, Coil, Cox10, Cox7a2l, Cpne3, Cpt2, Csprs, Cyb561a3, Dctn3, Ddrgk1, Dhx37,
Diaph2, Dnaaf2, Dnaaf5, Dnajb9, Dnmbp, Dock4, Dsn1, Dtl, Duxf3, Duxf4, Dync2i2, Dynlt4, E2f5, Eef1e1, Egfr, Eif3a, Ell3, Erf, Etv4, Etv6, Ewsr1, Fam193b, Fbxl22, Filip1, Flna,
Foxm1, Fyttd1, Gabrg3, Gemin2, Gemin4, Get4, Gjb4, Gli3, Gm14444, Gnai1, Gnai3, Golga3, Gon4l, Gorab, Gprc5a, Gprc5b, Gtf3c1, Hap1, Haus7, Hectd1, Hmga2, Hmgb3, Hmgn2, Homez, Hsbp1,
Hsd3b1, Hsd3b2, Hsd3b3, Hsd3b4, Hsd3b5, Hsd3b6, Idh3g, Ier5, Ifi207, Ift88, Igf1r, Ikbip, Ino80e, Itgb4, Kdm7a, Kif2a, Klf6, Kmt5b, L3mbtl3, Larp4b, Lca5, Ldb2, Letmd1, Maged2, Magi1,
Mapkbp1, Meak7, Mettl1, Mks1, Mnx1, Mob1b, Mphosph8, Mrpl40, Mrps15, Mrps27, Mrps31, Mrps9, Mtus1, Mtx2, Mxi1, Mycn, Mycs, Myo10, Naa10, Nacc2, Nanog, Ncapd2, Nin, Nr1h3, Nrg2,
Nrxn1, Nwd1, Osbp, Osbpl3, Pafah1b2, Pdha1, Pdha2, Pdk3, Pecam1, Pkmyt1, Plekhm1, Plscr1l1, Plscr2, Pnkp, Podxl, Pomt2, Pop1, Pou2f3, Ppm1b, Ppm1e, Ppp1r12a, Pth1r, Ptprj, Rab34, Rab8a,
Rabgef1, Rars1, Rasl2-9, Rbmy, Rbmyf9, Rcn2, Relt, Resf1, Retreg1, Rexo2, Rexo5, Rnf213, Rpl10a, Rpl18, Rpl26, Rpl27rt, Rpl29, Rpl34, Rpl36, Rpl4, Rpl7, Rpl9, Rps26, Rps6ka6, Runx3,
S100a13, Scd1, Scd2, Scd3, Scd4, Scn5a, Sdha, Sdhaf2, Selenbp1, Selenbp2, Setmar, Sfr1, Shld3, Slc30a5, Smarca4, Snapc3, Snapc5, Snx15, Sp100, Srp72, Srpk2, Srsf5, Srsf9, Stag2, Stat1,
Ston2, Sumo1, Surf2, Syne1, Taf1d, Tank, Tbc1d1, Tbca, Tcea1, Tlk2, Tmem179b, Tmem65, Tra2a, Trim27, Trim68, Trp53tg5, Tsg101, Ttc3, Tut4, Twist2, Txn2, Uba2, Ube2t, Ubxn8, Uchl5,
Upf3b, Usp14, Usp17la, Usp17lb, Usp17lc, Usp17ld, Usp17le, Vmp1, Vps51, Vrk1, Washc2, Wdfy1, Wdfy3, Wdr82, Xpc, Xrcc6, Zbtb33, Zc3h14, Zeb2, Zfp1006, Zfp444, Zfp930, Zfp982, Zfx, Zmynd8,
Zzz3

Genes annotated directly: is active in, IBA | located in, ISO (6):
Ddx24, Fam32a, Ifi205, Ifi211, Kri1, Mndal

Genes annotated directly: located in, IEA; ISO (266):
Ergic2, Nrip1, Sbds, Exosc7, Pdcd11, Mdn1, Zbtb14, Pwp2, Mageh1, Mbip, H1f10, Nbn, Rnf169, Wdr46, Taok2, Rgcc, Gzf1, Hmgb2, Ntrk3, Fgf12, Cps1, Orc4, Exosc8, Rps14, Rps7,
Taf1c, Pin4, Hirip3, Epc1, Zfp354a, Xpo1, Rexo4, Rac1, Pimreg, Sgf29, Smad2, Ssrp1, Dffb, Kat6a, Rnf20, Phf6, Fam133b, Spats2l, Spc24, Mcm10, Arid5a, Rps6, Ngdn, Phlda1, Ldoc1,
Rev1, Fgf18, Bms1, Setd7, Chp2, Ccdc137, Ilf3, Pym1, Gon7, Tfip11, Lrwd1, Rps6ka3, Ptpn11, Slbp, Pim1, Nat10, Macroh2a1, Zscan26, Wdr3, Rpl27, Tma16, Ang6, Ino80b, Six1, Sirt1,
Spg11, Rad51, Chd7, Sirt2, Mob2, E2f8, Batf3, Alkbh2, Klhl7, Rrp1, Eipr1, Bmal2, Nfx1, Arl2, Thumpd3, Fen1, Ptpn6, Narf, Rps3, Pycard, Parp10, Brwd1, Pwp1, Rgs12, Ifi35,
Elp3, Zfp146, Ccny, Xpo6, Pop4, Ran, Ippk, Hoxd9, Map1s, Ccnd2, Fbxo11, Wee1, Rbpj, Zeb1, Terf1, Nmd3, Stag3, Rps27a, Rps9, Cdca7l, Zfp622, Prkdc, Ang2, Tspyl1, Airim,
Suz12, Prdm5, Morf4l2, Utp14b, Sptbn1, Dolk, Rbmx2, Lin28b, Noc4l, Gper1, Cdca8, Nova1, Chd3, Rpap2, Cenpv, Tmx1, Mak, Slx9, Elavl1, Ints4, Nono, Kif18b, Camkmt, Atxn1, Smc2,
Sub1, Pelp1, Hdhd3, Rps27l, Zfp641, Smarcb1, Utp18, Fancd2, Txk, Mettl22, Heatr1, Zfp771, Dgkq, Smg6, Gli2, Pax9, Nop56, Rora, Nf2, Ang5, Rps25, Emx1, Nol10, Rps3a1, Atxn1l,
Ube2m, Peli1, Parn, Cstb, Dnajc21, Eid3, Pik3cb, Gle1, Atf3, Rpl13, Rpl19, Zfp692, Rxrb, Snrnp35, Dusp21, Tulp3, Utp3, Nsun2, Krr1, Edf1, Skp2, Utp6, Axin1, Nox4, Smg7,
Rbbp5, Aptx, Nub1, Prdm1, Scaf11, Inka2, Ddx28, Ppp1cc, Ube2i, Dnttip1, Mettl5, Atm, Actr2, Ppm1d, Rpl8, Macrod2, Taf1b, Cutc, Thap2, Zcchc7, Cdk4, Zfp800, Rara, Ctcf, Sapcd2,
Med27, Zfp91, Ddx23, Pih1d1, En2, Nucks1, Taf13, Suv39h1, Rps13, Pitx1, Ppil1, Atf6, Ang4, Nsd2, Mif4gd, Xiap, Exosc2, Prmt6, Rtf2, Get3, Mphosph10, Snu13, Fau, Snapc1, Rbl2,
Foxi1, Firrm, Knop1, Xrcc1, Yap1, Ang3, Mysm1, Ublcp1, Tnpo1, Naa50, Mad2l1bp, Stk24, Sf3b3, Xrcc5, Tspyl2, Ddx52

Genes annotated directly: located in, IEA (1358):
2310002D06Rik, 5730408K05Rik, AF357341, AF357399, AF357428, AI450353, Alkbh4, Arl4d, Arl6ip4, Atxn7, Bcas2, C1qbp, Ca9, Cbfa2t3, Cenpw, Cetn3, Chtop, Daxx, Dcaf17, Ddx10, Ddx17, Ddx49, Ddx51, Dgcr8, Dhx15,
Dis3, Dnajb1, DQ267100, DQ267101, DQ267102, Drosha, Dyrk1b, Eif6, Eme1, Esf1, Fcf1, Fsaf1, Fst, G2e3, Gar1, Gm12238, Gm22009, Gm22011, Gm22018, Gm22020, Gm22022, Gm22023, Gm22027, Gm22034, Gm22039,
Gm22053, Gm22059, Gm22074, Gm22099, Gm22131, Gm22138, Gm22144, Gm22150, Gm22152, Gm22154, Gm22156, Gm22158, Gm22159, Gm22163, Gm22186, Gm22187, Gm22193, Gm22200, Gm22205, Gm22206, Gm22210, Gm22223, Gm22247, Gm22252, Gm22253,
Gm22255, Gm22266, Gm22267, Gm22268, Gm22269, Gm22270, Gm22271, Gm22272, Gm22273, Gm22284, Gm22293, Gm22298, Gm22299, Gm22300, Gm22303, Gm22304, Gm22310, Gm22312, Gm22313, Gm22315, Gm22319, Gm22322, Gm22324, Gm22327, Gm22330,
Gm22331, Gm22332, Gm22334, Gm22337, Gm22341, Gm22347, Gm22348, Gm22353, Gm22354, Gm22357, Gm22358, Gm22362, Gm22367, Gm22371, Gm22372, Gm22373, Gm22374, Gm22379, Gm22380, Gm22382, Gm22386, Gm22387, Gm22394, Gm22422, Gm22424,
Gm22425, Gm22428, Gm22429, Gm22430, Gm22433, Gm22434, Gm22438, Gm22439, Gm22442, Gm22447, Gm22455, Gm22459, Gm22469, Gm22470, Gm22471, Gm22473, Gm22480, Gm22488, Gm22489, Gm22490, Gm22493, Gm22494, Gm22495, Gm22496, Gm22497,
Gm22498, Gm22499, Gm22501, Gm22504, Gm22506, Gm22516, Gm22517, Gm22519, Gm22520, Gm22521, Gm22522, Gm22529, Gm22530, Gm22531, Gm22536, Gm22539, Gm22544, Gm22545, Gm22546, Gm22551, Gm22554, Gm22559, Gm22571, Gm22581, Gm22584,
Gm22588, Gm22589, Gm22590, Gm22592, Gm22594, Gm22595, Gm22598, Gm22599, Gm22603, Gm22609, Gm22620, Gm22622, Gm22631, Gm22652, Gm22657, Gm22659, Gm22660, Gm22661, Gm22670, Gm22671, Gm22672, Gm22673, Gm22674, Gm22676, Gm22680,
Gm22683, Gm22684, Gm22704, Gm22723, Gm22724, Gm22725, Gm22727, Gm22728, Gm22732, Gm22743, Gm22744, Gm22748, Gm22762, Gm22763, Gm22767, Gm22771, Gm22772, Gm22776, Gm22777, Gm22778, Gm22780, Gm22781, Gm22782, Gm22784, Gm22785,
Gm22786, Gm22789, Gm22791, Gm22792, Gm22795, Gm22797, Gm22806, Gm22807, Gm22830, Gm22834, Gm22840, Gm22851, Gm22857, Gm22858, Gm22870, Gm22871, Gm22879, Gm22881, Gm22882, Gm22884, Gm22888, Gm22890, Gm22893, Gm22899, Gm22900,
Gm22910, Gm22915, Gm22916, Gm22927, Gm22934, Gm22936, Gm22937, Gm22938, Gm22939, Gm22942, Gm22944, Gm22947, Gm22966, Gm22972, Gm22980, Gm22981, Gm22988, Gm22999, Gm23005, Gm23008, Gm23010, Gm23011, Gm23012, Gm23014, Gm23015,
Gm23017, Gm23033, Gm23034, Gm23036, Gm23043, Gm23047, Gm23048, Gm23072, Gm23077, Gm23079, Gm23082, Gm23083, Gm23090, Gm23105, Gm23112, Gm23119, Gm23123, Gm23126, Gm23127, Gm23129, Gm23130, Gm23131, Gm23132, Gm23136, Gm23139,
Gm23141, Gm23145, Gm23168, Gm23175, Gm23176, Gm23180, Gm23181, Gm23182, Gm23187, Gm23195, Gm23200, Gm23201, Gm23202, Gm23212, Gm23220, Gm23223, Gm23225, Gm23233, Gm23234, Gm23245, Gm23246, Gm23254, Gm23261, Gm23262, Gm23266,
Gm23267, Gm23270, Gm23271, Gm23272, Gm23273, Gm23274, Gm23276, Gm23277, Gm23278, Gm23280, Gm23297, Gm23300, Gm23301, Gm23311, Gm23315, Gm23319, Gm23320, Gm23321, Gm23323, Gm23324, Gm23325, Gm23327, Gm23328, Gm23329, Gm23338,
Gm23339, Gm23340, Gm23343, Gm23344, Gm23346, Gm23347, Gm23351, Gm23382, Gm23386, Gm23389, Gm23404, Gm23406, Gm23432, Gm23437, Gm23439, Gm23440, Gm23442, Gm23443, Gm23451, Gm23454, Gm23455, Gm23477, Gm23479, Gm23481, Gm23482,
Gm23484, Gm23498, Gm23505, Gm23508, Gm23513, Gm23514, Gm23527, Gm23528, Gm23529, Gm23530, Gm23532, Gm23534, Gm23546, Gm23547, Gm23554, Gm23555, Gm23557, Gm23561, Gm23582, Gm23586, Gm23592, Gm23593, Gm23594, Gm23595, Gm23596,
Gm23598, Gm23601, Gm23602, Gm23605, Gm23607, Gm23608, Gm23609, Gm23613, Gm23615, Gm23626, Gm23639, Gm23644, Gm23650, Gm23660, Gm23666, Gm23669, Gm23670, Gm23674, Gm23675, Gm23698, Gm23699, Gm23703, Gm23705, Gm23706, Gm23707,
Gm23708, Gm23709, Gm23716, Gm23722, Gm23723, Gm23734, Gm23736, Gm23745, Gm23746, Gm23747, Gm23748, Gm23749, Gm23750, Gm23751, Gm23758, Gm23760, Gm23767, Gm23768, Gm23769, Gm23774, Gm23787, Gm23795, Gm23803, Gm23816, Gm23822,
Gm23823, Gm23826, Gm23831, Gm23834, Gm23835, Gm23839, Gm23852, Gm23855, Gm23860, Gm23862, Gm23877, Gm23891, Gm23892, Gm23896, Gm23897, Gm23902, Gm23903, Gm23904, Gm23906, Gm23908, Gm23909, Gm23910, Gm23911, Gm23933, Gm23939,
Gm23946, Gm23948, Gm23949, Gm23950, Gm23951, Gm23960, Gm23965, Gm23969, Gm23974, Gm23979, Gm23985, Gm23987, Gm23991, Gm23993, Gm23994, Gm23995, Gm23996, Gm24000, Gm24006, Gm24008, Gm24013, Gm24016, Gm24029, Gm24031, Gm24039,
Gm24044, Gm24061, Gm24064, Gm24066, Gm24067, Gm24068, Gm24069, Gm24070, Gm24071, Gm24075, Gm24079, Gm24088, Gm24095, Gm24100, Gm24117, Gm24118, Gm24119, Gm24120, Gm24122, Gm24123, Gm24124, Gm24125, Gm24127, Gm24130, Gm24134,
Gm24138, Gm24143, Gm24147, Gm24151, Gm24154, Gm24160, Gm24161, Gm24163, Gm24165, Gm24166, Gm24170, Gm24171, Gm24172, Gm24173, Gm24175, Gm24176, Gm24177, Gm24179, Gm24183, Gm24199, Gm24201, Gm24208, Gm24210, Gm24212, Gm24216,
Gm24221, Gm24228, Gm24229, Gm24230, Gm24231, Gm24232, Gm24233, Gm24235, Gm24236, Gm24240, Gm24241, Gm24244, Gm24246, Gm24252, Gm24253, Gm24255, Gm24257, Gm24258, Gm24262, Gm24264, Gm24278, Gm24279, Gm24280, Gm24281, Gm24286,
Gm24288, Gm24289, Gm24295, Gm24298, Gm24299, Gm24306, Gm24310, Gm24313, Gm24314, Gm24318, Gm24326, Gm24334, Gm24335, Gm24336, Gm24337, Gm24338, Gm24339, Gm24341, Gm24343, Gm24345, Gm24347, Gm24348, Gm24349, Gm24352, Gm24355,
Gm24357, Gm24373, Gm24375, Gm24376, Gm24377, Gm24394, Gm24395, Gm24398, Gm24401, Gm24403, Gm24411, Gm24412, Gm24422, Gm24429, Gm24432, Gm24433, Gm24434, Gm24443, Gm24451, Gm24452, Gm24453, Gm24454, Gm24455, Gm24460, Gm24467,
Gm24469, Gm24470, Gm24471, Gm24472, Gm24473, Gm24475, Gm24493, Gm24494, Gm24495, Gm24503, Gm24505, Gm24507, Gm24518, Gm24519, Gm24523, Gm24533, Gm24548, Gm24549, Gm24553, Gm24554, Gm24555, Gm24556, Gm24564, Gm24568, Gm24578
